# Kartagener syndrome

Organism: Saccharomyces cerevisiae S288C
Source: Alliance of Genome Resources disease annotations
Evidence codes: IEA electronic annotation

A primary ciliary dyskinesia that is characterized by sinusitis, bronchiectasis and situs inversus with dextrocardia resulting from dysfunction of the cilia during embryologic development.

Associated genes (3):
- HCM1 (Hcm1p): implicated via orthology, IEA based on Foxj1 (Mmu)
- APL1 (Apl1p): implicated via orthology, IEA based on Ap1b1 (Mmu)
- APL2 (Apl2p): implicated via orthology, IEA based on Ap1b1 (Mmu)

Identifier: DOID:0050144
Synonyms: dextrocardia, bronchiectasis, and sinusitis; immotile cilia syndrome, Kartagener type; Kartagener's syndrome; Kartagener's Triad; Kartageners syndrome; Kartageners triad
Parent terms: is a Respiratory System Abnormalities; is a primary ciliary dyskinesia; is a bronchiectasis; is a dextrocardia
